# GPR161-related medulloblastoma predisposition

Organism: Homo sapiens
Source: GenCC gene-disease validity submissions

Genes (1):
- GPR161 (G protein-coupled receptor 161): strong (autosomal dominant, ClinGen) PMID:23332756 PMID:29386106

Identifier: MONDO:1010204
